Term: ICD10:E771
Species: Homo sapiens
Database: DISEASES (Jensen lab), knowledge channel; confidence from 1 to 5

Genes annotated directly (6):
- AGA (aspartylglucosaminidase): confidence 5, MedlinePlus
- FUCA1 (alpha-L-fucosidase 1): confidence 5, MedlinePlus
- GNPTAB (N-acetylglucosamine-1-phosphate transferase subunits alpha and beta): confidence 4, UniProtKB-KW
- GNPTG (N-acetylglucosamine-1-phosphate transferase subunit gamma): confidence 4, UniProtKB-KW
- MCOLN1 (mucolipin TRP cation channel 1): confidence 4, UniProtKB-KW
- NEU1 (neuraminidase 1): confidence 5, MedlinePlus
